Organism: Homo sapiens
Source: Harmonizome dataset GO Biological Process Annotations 2025
Set type: biological process
Association: gene-biological process associations from curated gene annotations
Measurement: association by literature curation

Genes (15):
APOH, F12, F13A1, F13B, F8, FBLN1, FGA, FGB, FGG, FLNA, GP1BA, GP1BB, GP5, GP9, THBD

Set: protein activation cascade
A response to a stimulus that consists of a sequential series of modifications to a set of proteins where the product of one reaction acts catalytically in the following reaction. The magnitude of the response is typically amplified at each successive step in the cascade. Modifications typically include proteolysis or covalent modification, and may also include binding events. (Gene Ontology, GO_0072376)
Link: http://amigo.geneontology.org/amigo/term/GO:0072376
